# ZNF891 (zinc finger protein 891)

Organism: Homo sapiens
Source: ChEA3 tissue library, heart
Content: genes co-expressed with the factor in samples of this tissue

Co-expressed genes (300):
ZNF417, PLEKHM3, ZNF567, LRRC37A3, C17orf75, TUBAP2, CEP126, SPACA6, PRSS27, UTP23, MEMO1, GNL3LP1, MTND5P29, RRP1, CXorf38, TGS1, MNDA, WDR83, STEEP1, IFT81, ABCB10, EXD3, RHBDD1, MTND5P11, EPOR,
ADNP2, WDR54, COL9A1, NAMPTP1, RAB11FIP4, RAC3, NBPF9, NRF1, ZNF282, WDR7, SNAP23, ZNF160, SH3BP5, PLEKHG3, PCLAF, UBXN11, PCSK6, HACD2, RNF14, ASPA, TUBG1, PTPN11, FERMT3, EIF4G3, KCNJ5,
PSMC2, TMT1A, ACOT11, PLEK, PBRM1, HBG1, FZR1, P2RY1, KIFAP3, LRIG2, SELENBP1, BNIP2, PTPRC, JAM2, ZKSCAN1, PSMD11, ELAVL1, KIF2A, RBM39, SMAD4, PPP1R9B, CHD1, SRSF8, IRS2, PCNP,
ZEB2, RALGAPB, DSE, PRKAA1, PPM1G, KCTD20, BIRC5, LRBA, CKAP2, DOCK8, SAFB, LETMD1, MAP3K7CL, GADD45A, SLC35E1, JCAD, NXN, PTEN, ZC3HAV1, RC3H2, DMTN, DAPK1, GSE1, DHFR, NPM1P25,
ISCU, PAQR5, SLC25A37, PPBP, MGA, MYBBP1A, KARS1, KIFC3, UBAP2L, MTCO3P12, RNF213, MYLK, CMPK1, GFI1B, RBM5, PIK3C2A, AFG3L2, L2HGDH, AAK1, WLS, USP47, LITAF, DNMT1, FRK, FBXL5,
NPEPPS, PSMB1, EFCAB3, RP11-153M7.3, RP11-308D16.2, RP11-226E21.4, SUZ12P1, RP11-252A24.2, EDF1, GTF2IP7, HSD17B2, KIAA2012, UBE2Q2P2, CATSPERB, SSTR2, AC156455.2, KRT18P31, KCNJ13, RP11-646I6.3, CCDC148, POLR1HASP, ZNF154, HLA-L, PKD2L2, RPL23AP32,
ADAM20, KIF27, SCIMP, BMS1P17, RP11-1023L17.1, UHRF2P1, RP11-18B3.2, PARGP1, ZNF518A, ZNF442, KCNB1, AC007040.11, SUGT1, TPTE2P2, SHISAL2A, CSPG4P11, CCDC200, LRRC36, DNAAF1, ADAMTS7P4, SPECC1L-ADORA2A, UBE2Q2P1, TAOK1, ZNF273, PRR4,
SLC24A4, SPATA17, ZC3H11A, SNX18P3, TAC4, CFAP92, AP000769.1, SLITRK5, INSL6, SLC13A4, CA5B, GUSBP2, RP11-507M3.1, AC002429.5, FAM186A, CC2D2B, KIF6, BMS1P2, ZNF19, HMGN2P46, DYNAP, RP1-274L7.4, PGCKA1, CCDC150P1, HNRNPA1P76,
SLC71A3P, ZNF718, SMG1P6, BMS1P1, BPIFB1, ANKRD20A3P, DISC1, RPSAP36, HMGN2P35, RPL18P10, H2BC18, HYDIN, RP3-449O17.1, SLC35F4, RSU1P3, PHB1P12, RP5-867C24.1, ZPR1P1, LINC01347, IQANK1, RP11-815J4.6, FAM153B, UBE2L2, CASP8AP2, NFATC3,
SYT16, RPL23AP23, RBBP4P1, AC006116.20, TPH2, SMIM31, KRT18P60, RP11-174O3.3, ARHGEF38, ZNF101P2, FAM135B, SMIM8, TPH1, SLC68A1, PFN1P2, AP000350.6, RP11-466F5.6, NKAPP1, HNRNPCP6, CTB-167G5.6, BMS1P4, HECW1, BRI3BP, GANC, ITPRID1,
SRARP, ALG10, RP11-1280N14.3, LRRD1, ATP6V0D2, CREB1, CYP4A11, SULT1C5P, VDAC1P8, ZNF727, CECR7, AC092835.2, RHEX, CDH9, TPRG1, LRRC8B, ALOX12P2, BX004987.1, RP11-177B4.1, RDH16, DGCR5, UGT2B15, GNRHR, SCN1A, AMZ1,
NYAP2, MRLN, TAS2R12P, STON1-GTF2A1L, CSPG4P10, GBP6, RP11-381O7.3, HAPSTR1, LLNLF-187D8.1, HSD3BP5, NUGGC, ANKRD20A5P, RP11-456J20.1, BP-2189O9.2, FXYD2, ZNF839P1, FER1L5, RP11-576N17.3, PCBP2, ACTG1P10, CHST6, GTF2IP12, CTD-2568A17.1, MBL1P, PA2G4P4
